Organism: Homo sapiens
Source: miEAA, miRPathDB GO Biological process mature

microRNAs (7):
hsa-miR-3927-5p, hsa-miR-184, hsa-miR-200c-3p, hsa-miR-128-3p, hsa-miR-125a-5p, hsa-miR-185-5p, hsa-miR-143-3p

microRNA set: activation of protein kinase B activity
